# cardiomyocyte

Organism: Homo sapiens
Source: Harmonizome dataset GeneRIF Biological Term Annotations
Set type: biological term
Association: gene-biological term associations from literature-supported statements describing functions of genes
Measurement: association by literature curation

Genes (105):
- ERBB2 (erb-b2 receptor tyrosine kinase 2)
- MIR15A (microRNA 15a)
- ILK (integrin linked kinase)
- EIF2AK2 (eukaryotic translation initiation factor 2 alpha kinase 2)
- MMP2 (matrix metallopeptidase 2)
- IL1B (interleukin 1 beta)
- NOS3 (nitric oxide synthase 3)
- CDK9 (cyclin dependent kinase 9)
- ATP2B4 (ATPase plasma membrane Ca2+ transporting 4)
- VEGFA (vascular endothelial growth factor A)
- AKT1 (AKT serine/threonine kinase 1)
- BFAR (bifunctional apoptosis regulator)
- EP300 (EP300 lysine acetyltransferase)
- PRKG1 (protein kinase cGMP-dependent 1)
- TRIM63 (tripartite motif containing 63)
- CTF1 (cardiotrophin 1)
- OSM (oncostatin M)
- CAMK2B (calcium/calmodulin dependent protein kinase II beta)
- NR3C2 (nuclear receptor subfamily 3 group C member 2)
- RXRA (retinoid X receptor alpha)
- NRG1 (neuregulin 1)
- TXN (thioredoxin)
- TBX20 (T-box transcription factor 20)
- HDAC6 (histone deacetylase 6)
- CDH2 (cadherin 2)
- ITGB1 (integrin subunit beta 1)
- EDN1 (endothelin 1)
- ACTC1 (actin alpha cardiac muscle 1)
- TWF1 (twinfilin actin binding protein 1)
- PLAGL1 (PLAG1 like zinc finger 1)
- TLR4 (toll like receptor 4)
- EGFR (epidermal growth factor receptor)
- KLK1 (kallikrein 1)
- MAPK3 (mitogen-activated protein kinase 3)
- FOXO1 (forkhead box O1)
- SLC8A1 (solute carrier family 8 member A1)
- DDX39B (DExD-box helicase 39B)
- NUPR1 (nuclear protein 1, transcriptional regulator)
- SLC9A1 (solute carrier family 9 member A1)
- TNNI2 (troponin I2, fast skeletal type)
- NOS1AP (nitric oxide synthase 1 adaptor protein)
- MAP1LC3A (microtubule associated protein 1 light chain 3 alpha)
- DMPK (DM1 protein kinase)
- BCL2 (BCL2 apoptosis regulator)
- LMNA (lamin A/C)
- RYR2 (ryanodine receptor 2)
- MMP13 (matrix metallopeptidase 13)
- TNNI3 (troponin I3, cardiac type)
- NFATC1 (nuclear factor of activated T cells 1)
- CSRP3 (cysteine and glycine rich protein 3)
- BMP7 (bone morphogenetic protein 7)
- PPARG (peroxisome proliferator activated receptor gamma)
- FOXP1 (forkhead box P1)
- BMP5 (bone morphogenetic protein 5)
- RNASE3 (ribonuclease A family member 3)
- NPY (neuropeptide Y)
- CCL2 (C-C motif chemokine ligand 2)
- BNIP3 (BCL2 interacting protein 3)
- GRK2 (G protein-coupled receptor kinase 2)
- MIR150 (microRNA 150)
- CTNNB1 (catenin beta 1)
- MIR34A (microRNA 34a)
- WNT11 (Wnt family member 11)
- SLC2A4 (solute carrier family 2 member 4)
- GHRL (ghrelin and obestatin prepropeptide)
- MMP9 (matrix metallopeptidase 9)
- GATA4 (GATA binding protein 4)
- FASLG (Fas ligand)
- E2F4 (E2F transcription factor 4)
- NODAL (nodal growth differentiation factor)
- GJA1 (gap junction protein alpha 1)
- TTN (titin)
- WNT5A (Wnt family member 5A)
- ALDH2 (aldehyde dehydrogenase 2 family member)
- LRRC39 (leucine rich repeat containing 39)
- PRKCE (protein kinase C epsilon)
- TBX5 (T-box transcription factor 5)
- FAS (Fas cell surface death receptor)
- BIRC5 (baculoviral IAP repeat containing 5)
- AGTR1 (angiotensin II receptor type 1)
- JUND (JunD proto-oncogene, AP-1 transcription factor subunit)
- MEF2A (myocyte enhancer factor 2A)
- DES (desmin)
- TMEM88 (transmembrane protein 88)
- TNF (tumor necrosis factor)
- TBX18 (T-box transcription factor 18)
- S100A1 (S100 calcium binding protein A1)
- MIR499A (microRNA 499a)
- MIR1-1 (microRNA 1-1)
- MIR155 (microRNA 155)
- PPP3CA (protein phosphatase 3 catalytic subunit alpha)
- MAPK1 (mitogen-activated protein kinase 1)
- NOS2 (nitric oxide synthase 2)
- CCN4 (cellular communication network factor 4)
- HDAC3 (histone deacetylase 3)
- MEF2D (myocyte enhancer factor 2D)
- NFATC4 (nuclear factor of activated T cells 4)
- NOS1 (nitric oxide synthase 1)
- PIM1 (Pim-1 proto-oncogene, serine/threonine kinase)
- AGT (angiotensinogen)
- PPARA (peroxisome proliferator activated receptor alpha)
- PTN (pleiotrophin)
- PITX2 (paired like homeodomain 2)
- IGF1 (insulin like growth factor 1)
- HMGB1 (high mobility group box 1)
